# increased renal glomerulus apoptosis

Organism: Mus musculus
Source: Mouse Genome Informatics, Mammalian Phenotype annotations of single-gene genotypes

increase in the number of cells of the kidney glomerulus undergoing programmed cell death

Genes whose perturbation gives this phenotype (7):
- Bcl2 (B cell leukemia/lymphoma 2): Bcl2<tm1Dlo>/Bcl2<tm1Dlo> PMID:9794553
- Bcl2l11 (BCL2 like 11): Bcl2l11<tm1.1Ast>/Bcl2l11<tm1.1Ast> PMID:18275831
- C1qa (complement component 1, q subcomponent, alpha polypeptide): C1qa<tm1Mjw>/C1qa<tm1Mjw> PMID:9590289
- Ccni (cyclin I): Ccni<tm1Jro>/Ccni<tm1Jro> PMID:16847066
- Fas (Fas cell surface death receptor): Fas<lpr>/Fas<lpr> PMID:18275831
- Itga1 (integrin alpha 1): Itga1<tm1Gdnr>/Itga1<tm1Gdnr> PMID:15277235
- Lrrk2 (leucine-rich repeat kinase 2): Lrrk2<tm2.1Shn>/Lrrk2<tm2.1Shn> PMID:20457918

Identifier: MP:0011369
Synonyms: increased glomerular apoptosis; increased glomerular cell apoptosis; increased glomerulus cell apoptosis
Parent terms: is a increased kidney apoptosis
